Organism: Homo sapiens
Source: Enrichr library ARCHS4 TFs Coexp
Set type: genes whose expression correlates most with the named gene across public RNA-seq samples
Resource: http://amp.pharm.mssm.edu/archs4

Genes (299):
ACIN1, ADNP, ADRA2A, AFF3, AHCTF1, ANAPC1, ANKRD26, ANP32A, ARHGAP11A, ARHGAP19, ARID1A, ARID3B, ARID4B, ASPM, ATAD5, ATIC, ATXN2L, BAZ1B, BAZ2A, BCOR, BPTF, BRD7, BUB1, BUB1B, CAD,
CBX2, CCDC91, CCNA2, CCNB1, CCNE1, CCNF, CDC25A, CDCA2, CDCA5, CDCA7L, CDCA8, CDR2, CENPE, CEP128, CHAF1A, CHD4, CHD8, CHERP, CIP2A, CKAP2L, CKAP5, CNOT1, CPSF7, CTDSPL2, DAZAP1,
DDX21, DDX23, DDX42, DDX46, DEK, DEPDC1B, DHFR, DHX9, DIAPH1, DIDO1, DLGAP5, DYNLL2, EIF3A, EIF3B, EIF4EBP2, EIF5B, EP400, ESPL1, EXOG, FANCI, FNBP4, FNDC4, FOXM1, FOXN3, FUS,
G3BP1, GAREM1, GATAD2A, GTF3C4, HASPIN, HCFC1, HDGF, HEATR1, HELLS, HIRA, HJURP, HMGB2, HMMR, HNRNPA1, HNRNPA2B1, HNRNPA3, HNRNPAB, HNRNPD, HNRNPF, HNRNPL, HNRNPM, HNRNPU, HNRNPUL1, HNRNPUL2, HSPD1,
HUWE1, ICE1, IGF2BP1, ILF3, INCENP, INTS6L, IPO5, IPO7, JADE3, JPT2, KDM1A, KDM3B, KHDRBS1, KHSRP, KIF11, KIF14, KIF15, KIF20A, KIF20B, KIF23, KIF4A, KIFC1, KPNB1, LARP1, LARS1,
LEF1, LIG1, LMNB1, LMNB2, LSM14B, MATCAP2, MAZ, MCM2, MCM3, MCM4, MCM6, MCM7, MCM8, MDC1, MEN1, MKI67, MN1, MSH6, MYBL2, NASP, NCAPD2, NCAPG, NCAPG2, NCAPH, NCOA5,
NCOA6, NOLC1, NONO, NOP14, NOP9, NSA2, NSD1, NSD2, NUCKS1, NUCLEOLIN, NUFIP2, NUP153, NUP205, NUP210, NUP50, NUSAP1, ORC1, PABPC1, PABPC4, PABPN1, PAICS, PAN2, PARP1, PATZ1, PBX4,
PCNA, PDCD11, PDS5A, PGBD1, PHF3, PHF6, PLK4, PNN, POLD1, POM121, PPM1G, PPP1CC, PPP4R3A, PPP6R1, PRKDC, PRPF8, PRRC2A, PSIP1, PTBP1, QSER1, RAB3GAP2, RAD21, RAD54L, RBBP6, RBM12,
RBPMS2, RCC1, RCC2, RCOR1, RECQL4, REST, RFWD3, RMI2, ROR2, RP11-551L14.8, RP11-57K17.1, RP11-849F2.7, RPL26, RPRD2, RRP1B, RRS1, RUMY4, RWDD4P1, SART3, SEMA3A, SENP3, SEPHS1, SERBP1, SETD1A, SF1,
SF3A1, SF3B2, SF3B3, SFPQ, SHPRH, SLBP, SMARCA4, SMARCC1, SMARCD1, SMC1A, SMC3, SMC4, SMG7, SMYD5, SNRNP200, SNRPB2, SPAG5, SRF, SRRM2, SRRT, SRSF1, SRSF2, SSRP1, STIM2, STX18,
SUPT16H, SYNCRIP, TACC3, TAF15, TCF20, TCF3, TCOF1, TCP11L1, TFDP1, TGS1, TICRR, TIMELESS, TMPO, TNRC6A, TOP1, TOPBP1, TPX2, TRIM28, TRIM71, TRMT10C, TRRAP, TSR1, TTC33, U2AF2, UBE2H,
UBE2O, UBFD1, UBP1, UBR5, UBTF, UPF3AP2, USP1, USP36, USP7, UTP20, WAPL, WBP11, WDR7, WNK1, XPO1, XRCC5, YBX1, YY1AP1, ZBTB11, ZBTB12, ZCCHC3, ZMYND11, ZNF217, ZXDA

Gene list: CTCF human tf ARCHS4 coexpression
